Organism: Homo sapiens
Source: SMPDB, Enrichment Map gene sets

Genes (17):
- ABCB1 (ATP binding cassette subfamily B member 1)
- ABCC1 (ATP binding cassette subfamily C member 1 (ABCC1 blood group))
- ABCC2 (ATP binding cassette subfamily C member 2)
- ABCG2 (ATP binding cassette subfamily G member 2 (JR blood group))
- AKR1A1 (aldo-keto reductase family 1 member A1)
- AKR1C3 (aldo-keto reductase family 1 member C3)
- CBR1 (carbonyl reductase 1)
- CBR3 (carbonyl reductase 3)
- NDUFS2 (NADH:ubiquinone oxidoreductase core subunit S2)
- NDUFS3 (NADH:ubiquinone oxidoreductase core subunit S3)
- NDUFS7 (NADH:ubiquinone oxidoreductase core subunit S7)
- NOS3 (nitric oxide synthase 3)
- NQO1 (NAD(P)H quinone dehydrogenase 1)
- POR (cytochrome p450 oxidoreductase)
- RALBP1 (ralA binding protein 1)
- SLC22A16 (solute carrier family 22 member 16)
- XDH (xanthine dehydrogenase)

Pathway: Doxorubicin Metabolism Pathway
Identifier: SMP0000650
